# Crohn's disease

Organism: Rattus norvegicus
Source: Alliance of Genome Resources disease annotations
Evidence codes: IEA electronic annotation; IEP expression pattern; IMP mutant phenotype

An intestinal disease that involves inflammation located in intestine.

Associated genes (77):
- Il10 (interleukin 10): implicated via orthology, IEA based on IL10 (Hsa)
- Fcgr2al1 (Fc gamma receptor 2A like 1): implicated via orthology, IEA based on FCGR2A (Hsa)
- Prf1 (perforin 1): implicated via orthology, IEA based on PRF1 (Hsa)
- Duox2 (dual oxidase 2): marker via orthology, IEA based on DUOX2 (Hsa)
- Esr2 (estrogen receptor 2): marker via orthology, IEA based on ESR2 (Hsa)
- Pon3 (paraoxonase 3): marker via orthology, IEA based on PON3 (Hsa)
- Plaur (plasminogen activator, urokinase receptor): marker via orthology, IEA based on PLAUR (Hsa)
- Alox12 (arachidonate 12-lipoxygenase, 12S type): marker via orthology, IEA based on ALOX12 (Hsa)
- Gstm1 (glutathione S-transferase mu 1): implicated via orthology, IEA based on GSTM1 (Hsa)
- Pbrm1 (polybromo 1): marker via orthology, IEA based on PBRM1 (Hsa)
- Pgf (placental growth factor): marker via orthology, IEA based on PGF (Hsa)
- RT1-B (RT1 class II, locus B): implicated via orthology, IEA based on HLA-DQB1 (Hsa)
- Apln (apelin): marker via orthology, IEA based on APLN (Hsa)
- Sell (selectin L): implicated via orthology, IEA based on SELL (Hsa)
- Cldn1 (claudin 1): implicated via orthology, IEA based on CLDN1 (Hsa)
- Aqp7 (aquaporin 7): marker via orthology, IEA based on AQP7 (Hsa)
- Hfe (homeostatic iron regulator): implicated via orthology, IEA based on HFE (Hsa)
- Vipr1 (vasoactive intestinal peptide receptor 1): marker via orthology, IEA based on VIPR1 (Hsa)
- Mbl2 (mannose binding lectin 2): implicated via orthology, IEA based on MBL2 (Hsa)
- Fgf7 (fibroblast growth factor 7): marker via orthology, IEA based on FGF7 (Hsa)
- F13a1 (coagulation factor XIII A1 chain): marker via orthology, IEA based on F13A1 (Hsa)
- Tnf (tumor necrosis factor): implicated via orthology, IEA based on TNF (Hsa) | marker, IEP PMID:22531889; IEP PMID:21359923
- Bpi (bactericidal/permeability-increasing protein): implicated via orthology, IEA based on BPI (Hsa)
- Il21r (interleukin 21 receptor): implicated via orthology, IEA based on IL21R (Hsa)
- Vegfa (vascular endothelial growth factor A): marker via orthology, IEA based on VEGFA (Hsa)
- Akp3 (alkaline phosphatase 3, intestine, not Mn requiring): marker via orthology, IEA based on ALPI (Hsa)
- Madcam1 (mucosal vascular addressin cell adhesion molecule 1): implicated, IMP PMID:11703369
- Adipoq (adiponectin, C1Q and collagen domain containing): marker via orthology, IEA based on ADIPOQ (Hsa)
- Fcgr2a (Fc gamma receptor 2A): implicated via orthology, IEA based on FCGR2A (Hsa)
- Ptpn22 (protein tyrosine phosphatase, non-receptor type 22): implicated via orthology, IEA based on PTPN22 (Hsa)
- Gstm2 (glutathione S-transferase mu 2): implicated via orthology, IEA based on GSTM1 (Hsa)
- Kdr (kinase insert domain receptor): marker via orthology, IEA based on KDR (Hsa)
- Ugt1a1 (UDP glucuronosyltransferase family 1 member A1): implicated via orthology, IEA based on UGT1A1 (Hsa)
- Alpi (alkaline phosphatase, intestinal): marker via orthology, IEA based on ALPI (Hsa)
- Gstt1 (glutathione S-transferase theta 1): implicated via orthology, IEA based on GSTT1 (Hsa)
- Crp (C-reactive protein): marker via orthology, IEA based on CRP (Hsa)
- Bglap (bone gamma-carboxyglutamate protein): marker via orthology, IEA based on BGLAP (Hsa)
- Stat3 (signal transducer and activator of transcription 3): implicated via orthology, IEA based on STAT3 (Hsa)
- Nod2 (nucleotide-binding oligomerization domain containing 2): implicated via orthology, IEA based on NOD2 (Hsa)
- Gpx1 (glutathione peroxidase 1): marker via orthology, IEA based on GPX1 (Hsa)
- Scnn1a (sodium channel epithelial 1 subunit alpha): marker, IEP PMID:18355814
- Col6a3 (collagen type VI alpha 3 chain): marker via orthology, IEA based on COL6A3 (Hsa)
- Cyp3a23-3a1 (cytochrome P450, family 3, subfamily a, polypeptide 23-polypeptide 1): marker via orthology, IEA based on CYP3A5 (Hsa)
- Icam1 (intercellular adhesion molecule 1): implicated via orthology, IEA based on ICAM1 (Hsa)
- Ifng (interferon gamma): marker via orthology, IEA based on IFNG (Hsa)
- Il6 (interleukin 6): implicated via orthology, IEA based on IL6 (Hsa)
- RT1-Bb (RT1 class II, locus Bb): implicated via orthology, IEA based on HLA-DQB1 (Hsa)
- Abcb1b (ATP-binding cassette, sub-family B member 1B): implicated via orthology, IEA based on ABCB1 (Hsa)
- Pikfyve (phosphoinositide kinase, FYVE-type zinc finger containing): implicated via orthology, IEA based on Pikfyve (Mmu)
- Lrrk2 (leucine-rich repeat kinase 2): implicated via orthology, IEA based on LRRK2 (Hsa)
- Ocln (occludin): implicated via orthology, IEA based on OCLN (Hsa)
- Fga (fibrinogen alpha chain): marker via orthology, IEA based on FGA (Hsa)
- Mki67 (marker of proliferation Ki-67): implicated via orthology, IEA based on MKI67 (Hsa)
- Mir155 (microRNA 155): marker via orthology, IEA based on MIR155 (Hsa)
- Cyp3a2 (cytochrome P450, family 3, subfamily a, polypeptide 2): marker via orthology, IEA based on CYP3A5 (Hsa)
- Pon1 (paraoxonase 1): marker via orthology, IEA based on PON1 (Hsa)
- F2 (coagulation factor II, thrombin): marker via orthology, IEA based on F2 (Hsa)
- Mir21 (microRNA 21): marker via orthology, IEA based on MIR21 (Hsa)
- Chrna7 (cholinergic receptor nicotinic alpha 7 subunit): marker via orthology, IEA based on CHRNA7 (Hsa)
- Ptgs2 (prostaglandin-endoperoxide synthase 2): marker, IEP PMID:21763290
- Tnfrsf1b (TNF receptor superfamily member 1B): marker, IEP PMID:21359923
- Slc11a1 (solute carrier family 11 member 1): implicated via orthology, IEA based on SLC11A1 (Hsa)
- Efs (embryonal Fyn-associated substrate): implicated via orthology, IEA based on Efs (Mmu)
- Gc (vitamin D binding protein): implicated via orthology, IEA based on GC (Hsa)
- Fut2 (fucosyltransferase 2): implicated via orthology, IEA based on FUT2 (Hsa)
- Scnn1b (sodium channel epithelial 1 subunit beta): marker, IEP PMID:18355814
- Jak2 (Janus kinase 2): implicated via orthology, IEA based on JAK2 (Hsa)
- Cyp3a9 (cytochrome P450, family 3, subfamily a, polypeptide 9): marker via orthology, IEA based on CYP3A5 (Hsa)
- Abcb1a (ATP binding cassette subfamily B member 1A): implicated via orthology, IEA based on ABCB1 (Hsa)
- Apoa4 (apolipoprotein A4): marker via orthology, IEA based on APOA4 (Hsa)
- Slc22a5 (solute carrier family 22 member 5): implicated via orthology, IEA based on SLC22A5 (Hsa)
- Fcgr3a (Fc gamma receptor 3A): implicated via orthology, IEA based on FCGR3A (Hsa)
- Thbd (thrombomodulin): marker via orthology, IEA based on THBD (Hsa)
- Il23r (interleukin 23 receptor): implicated via orthology, IEA based on IL23R (Hsa)
- Cd40 (CD40 molecule): marker via orthology, IEA based on CD40 (Hsa) | implicated via orthology, IEA based on CD40 (Hsa)
- Tnfrsf1a (TNF receptor superfamily member 1A): marker, IEP PMID:22531889; IEP PMID:21359923
- RT1-Ha (RT1 class II, locus Ha): implicated via orthology, IEA based on HLA-DPA1 (Hsa)

Further genes annotated to more specific terms (4):
Tlr2, Serpina1, Tlr4, Il17a

Identifier: DOID:8778
Synonyms: Crohn's disease of colon; Crohn's disease of large bowel; Crohn's enteritis; Crohn disease; Crohns disease; granulomatous colitis
Parent terms: is a inflammatory bowel disease
Child terms with annotated genes: ileitis (4)
